MP:0001726 abnormal allantois morphology
Mus musculus, Enrichr library MGI Mammalian Phenotype 2017

Set type: genes associated with a phenotype

Genes (48):
- Uhrf1 (ubiquitin-like, containing PHD and RING finger domains, 1)
- Krit1 (KRIT1, ankyrin repeat containing)
- Hus1 (HUS1 checkpoint clamp component)
- Hdac1 (histone deacetylase 1)
- Ptk2 (PTK2 protein tyrosine kinase 2)
- Chmp5 (charged multivesicular body protein 5)
- Tra2b (transformer 2 beta)
- Bmp4 (bone morphogenetic protein 4)
- Ptpn11 (protein tyrosine phosphatase, non-receptor type 11)
- Commd1 (COMM domain containing 1)
- Gjb3 (gap junction protein, beta 3)
- Lmo2 (LIM domain only 2)
- Paxip1 (PAX interacting (with transcription-activation domain) protein 1)
- Axin1 (axin 1)
- Enpp2 (ectonucleotide pyrophosphatase/phosphodiesterase 2)
- Plpp3 (phospholipid phosphatase 3)
- Fgf8 (fibroblast growth factor 8)
- Rasip1 (Ras interacting protein 1)
- Tsix (X (inactive)-specific transcript, opposite strand)
- Erf (Ets2 repressor factor)
- Tmed2 (transmembrane p24 trafficking protein 2)
- Hira (histone cell cycle regulator)
- Rnaseh2b (ribonuclease H2, subunit B)
- Itga4 (integrin alpha 4)
- Supt20 (SPT20 SAGA complex component)
- T (brachyury, T-box transcription factor T)
- Foxf1 (forkhead box F1)
- Nr6a1 (nuclear receptor subfamily 6, group A, member 1)
- Furin (furin, paired basic amino acid cleaving enzyme)
- Smad1 (SMAD family member 1)
- Wasl (WASP like actin nucleation promoting factor)
- Csk (c-src tyrosine kinase)
- Vcam1 (vascular cell adhesion molecule 1)
- Nckap1 (NCK-associated protein 1)
- Bmp8b (bone morphogenetic protein 8b)
- Pdpk1 (3-phosphoinositide dependent protein kinase 1)
- Tbx4 (T-box 4)
- Ldb1 (LIM domain binding 1)
- Cubn (cubilin)
- Ptprb (protein tyrosine phosphatase receptor type B)
- Smad5 (SMAD family member 5)
- Pten (phosphatase and tensin homolog)
- Lhx1 (LIM homeobox protein 1)
- Ccnf (cyclin F)
- Kdr (kinase insert domain protein receptor)
- Pxn (paxillin)
- Ubr5 (ubiquitin protein ligase E3 component n-recognin 5)
- Slc25a3 (solute carrier family 25 (mitochondrial carrier, phosphate carrier), member 3)
